microRNA set: protein palmitoylation (GO:0018345)
Species: Mus musculus
Database: miEAA, GO Annotations indirect mature

microRNAs (60):
mmu-miR-329-3p mmu-miR-155-5p mmu-miR-709 mmu-miR-26a-5p mmu-miR-541-5p mmu-miR-1892 mmu-miR-30e-5p mmu-miR-7b-5p mmu-miR-804 mmu-miR-466i-3p mmu-miR-3064-5p mmu-miR-129-2-3p mmu-miR-665-3p mmu-miR-34b-5p mmu-miR-339-5p mmu-miR-493-3p mmu-miR-149-5p mmu-miR-7a-2-3p mmu-miR-301b-3p mmu-miR-17-5p mmu-miR-212-5p mmu-miR-1896 mmu-miR-1195 mmu-miR-7a-1-3p mmu-miR-1843b-5p
mmu-miR-10b-5p mmu-miR-450b-3p mmu-miR-340-5p mmu-miR-1958 mmu-miR-298-5p mmu-miR-574-5p mmu-miR-3089-5p mmu-miR-1199-5p mmu-miR-292a-5p mmu-miR-362-3p mmu-miR-139-5p mmu-miR-376c-3p mmu-miR-15a-5p mmu-miR-129-5p mmu-miR-883a-5p mmu-miR-3094-5p mmu-miR-9-5p mmu-miR-377-3p mmu-miR-10a-5p mmu-miR-124-3p mmu-miR-129-1-3p mmu-miR-706 mmu-miR-3082-5p mmu-miR-290a-5p mmu-miR-136-5p
mmu-miR-3100-5p mmu-miR-758-3p mmu-miR-760-3p mmu-miR-5135 mmu-miR-342-3p mmu-miR-181a-5p mmu-miR-425-5p mmu-miR-335-3p mmu-miR-466g mmu-miR-3085-3p
